Organism: Homo sapiens
Source: ChEA3, ARCHS4 co-expression library
Content: the 300 genes whose expression follows the factor's most closely across public RNA-seq samples

Co-expressed genes (300):
ARF4 PSMD8 ATP6V0B ANXA5 RHOC CD63 SEC13 EIF6 MYDGF YIF1A MYL6 SELENOS KDELR2 ATP6V1F GSTO1 DAD1 ARF1 PSMA7 PSMB1 SELENOM COPE TNFRSF12A ADRM1 HM13 PSMB7
ZNF622 PSMA6 ATP6V0E1 PPIB CAVIN3 BID UQCRC1 CHCHD2 MLF2 TMEM147 PHPT1 LMAN2 MED8 COPS6 CLTA RNF181 TNFAIP6 SCAMP3 KDELR3 KCNK18 NANS YIPF3 PSMB5 PRDX5 COMMD5
S100A10 BUD31 DPH3 POLR2L CD59 PSMC3 SEC61B PSMB3 KMO AURKAIP1 TUBB6 SLC3A2 ANXA2 SSR2 JAGN1 IL36G DDX17 CNPY2 PRELID1 S100A16 MRPS24 TMEM208 STOML2 FTL CCRL2
HSD17B10 ATG101 RAB1A EIF3I TPI1 MANBAL ATP5F1B SP1 COX6A1 DSTN EMC7 AP2S1 TAX1BP3 DNAJB9 SRRM2 TMED9 RTL8C RPS19BP1 MEA1 SARS1 TMBIM6 CIAO2B ANAPC11 MRPL55 PSMC2
GPX4 TBCB TM9SF1 MRPL28 LGALS1 MRPL27 NUDC COX14 TOMM5 BRMS1 CDK2AP2 ALG3 CHMP5 MED10 NEU1 SFPQ WDR83OS PPP4C TMEM11 LAMTOR5 DYNLT1 HNRNPU SMG1 ORMDL2 PQBP1
CALU CUTA PPP1CA GORASP2 PRDX4 TMX2 PSMC4 RAB34 EMC4 RER1 SLC2A6 PBX2 TFG GET3 S100A3 SERPINB2 PUF60 TRAPPC3 PSMD13 CDC42EP2 BRK1 TMED2 TIMM17B S100A13 PELO
UQCR11 EIF4EBP1 NUBP2 KMT2D DCTN3 MRPL52 CLIC1 COX7A2 SNU13 XPO1 MCRIP1 GHITM PRELID2P1 YIPF5 ATP6V0D1 OSER1 DDOST PEF1 MTCH2 SURF4 TSSC4 GNG5 ATP6AP2 ATP6V1G1 SLC35B1
VKORC1 WNK1 NUFIP2 FTSJ1 VDAC2 TIMM17A NXT1 EMC6 CXCL8 KDM3B RHEB TXN TMED3 MRPL41 TIMM13 TMED1 DGCR6L SRA1 TRMT112 EIF4B PLIN3 SERF2 ARID1A PHLDA2 PSPH
PSPHP1 VPS25 UPP1 LAPTM4A NOP10 UBR5 GOSR2 PSMB6 POMP ROMO1 PSMD4 TMEM205 MRPL54 NTMT1 DYNLL1 OSTC GABARAP PCNPP3 ARPC1A GLRX3 EP300 SNRPB MED28P1 JOSD2 BCAP31
GALE COX4I1 PSMA5 COA3 ELOVL1 PRSS23 LSM10 FKBP2 NDUFB8 PSMC1P1 SQSTM1 IGFBP6 ATRAID NHP2 ISG20 TRAPPC2B NDUFAF3 USP24 S100A11 PARK7 MAGEH1 RCC2 CXCL3 TRAPPC2L MRPL17
TMCO1 S100A6 SCFD1 POP7 DUSP14 UQCRQ FUCA2 MRPL21 PPP2R1A TSG101 FAM114A1 MRPS26 MFSD2A HNRNPL RABAC1 MORF4L2 ELOF1 TMEM179B RPN1 ATP5MC1 NDUFV2 TEN1 NDUFC2 ELOB NSD1
ACIN1 COX7A2L BAD HNRNPA3 ANP32A NDUFA11 ABT1 HSPBP1 RHBDD2 PSMD2 ECE2 SRP14 GLMP SERTAD1 EIF1 NUP210 MSI2 ARFGAP3 COPS8 RNF7 DNAJB11 ITPA PLAUR ATP6V1D WDR26

Transcription factor: CREB3 (cAMP responsive element binding protein 3)
